# RAB14

Organism: Homo sapiens
Source: miEAA, NPInter mature

microRNAs (107):
- hsa-miR-10a-3p
- hsa-miR-124-3p
- hsa-miR-1260b
- hsa-miR-1278
- hsa-miR-1284
- hsa-miR-130a-3p
- hsa-miR-130b-3p
- hsa-miR-1324
- hsa-miR-138-2-3p
- hsa-miR-142-3p
- hsa-miR-145-3p
- hsa-miR-148a-3p
- hsa-miR-148b-3p
- hsa-miR-152-3p
- hsa-miR-15b-3p
- hsa-miR-17-3p
- hsa-miR-181a-2-3p
- hsa-miR-1827
- hsa-miR-186-3p
- hsa-miR-1912-3p
- hsa-miR-19a-3p
- hsa-miR-19b-1-5p
- hsa-miR-203a-3p
- hsa-miR-2053
- hsa-miR-2115-3p
- hsa-miR-214-3p
- hsa-miR-216b-5p
- hsa-miR-24-1-5p
- hsa-miR-24-2-5p
- hsa-miR-25-3p
- hsa-miR-26a-1-3p
- hsa-miR-26a-2-3p
- hsa-miR-28-3p
- hsa-miR-301a-3p
- hsa-miR-301b-3p
- hsa-miR-302c-3p
- hsa-miR-31-3p
- hsa-miR-3118
- hsa-miR-3119
- hsa-miR-3120-3p
- hsa-miR-3139
- hsa-miR-3143
- hsa-miR-3146
- hsa-miR-3160-3p
- hsa-miR-3184-5p
- hsa-miR-3194-5p
- hsa-miR-32-3p
- hsa-miR-3202
- hsa-miR-338-3p
- hsa-miR-34a-3p
- hsa-miR-34b-3p
- hsa-miR-363-3p
- hsa-miR-365a-3p
- hsa-miR-3666
- hsa-miR-367-3p
- hsa-miR-421
- hsa-miR-423-3p
- hsa-miR-424-3p
- hsa-miR-4252
- hsa-miR-4256
- hsa-miR-4257
- hsa-miR-4263
- hsa-miR-4291
- hsa-miR-4295
- hsa-miR-4296
- hsa-miR-4303
- hsa-miR-4311
- hsa-miR-4316
- hsa-miR-4328
- hsa-miR-449c-3p
- hsa-miR-452-3p
- hsa-miR-454-3p
- hsa-miR-466
- hsa-miR-488-3p
- hsa-miR-501-3p
- hsa-miR-502-3p
- hsa-miR-505-3p
- hsa-miR-509-3-5p
- hsa-miR-509-3p
- hsa-miR-518a-3p
- hsa-miR-5195-3p
- hsa-miR-527
- hsa-miR-543
- hsa-miR-544a
- hsa-miR-545-3p
- hsa-miR-548c-3p
- hsa-miR-548k
- hsa-miR-548m
- hsa-miR-548n
- hsa-miR-551b-3p
- hsa-miR-570-3p
- hsa-miR-576-3p
- hsa-miR-577
- hsa-miR-589-3p
- hsa-miR-599
- hsa-miR-607
- hsa-miR-608
- hsa-miR-657
- hsa-miR-708-3p
- hsa-miR-761
- hsa-miR-770-5p
- hsa-miR-802
- hsa-miR-9-3p
- hsa-miR-922
- hsa-miR-92a-1-5p
- hsa-miR-92b-3p
- hsa-miR-942-5p
